speech-language disorder-1
Danio rerio, Alliance of Genome Resources disease annotations

A speech disorder characterized by severe orofacial dyspraxia resulting in largely incomprehensible speech that has material basis in heterozygous mutation in FOXP2 on 7q31.1.

Identifier: DOID:0111275
Synonyms: childhood apraxia of speech; developmental apraxia of speech; FOXP2-RELATED CONDITION; SPCH1; speech and language disorder with orofacial dyspraxia; speech-language disorder type 1
Parent terms: is a autosomal dominant disease; is a apraxia; is a Language Development Disorders; is a speech disorder
Evidence codes: IEA electronic annotation

Associated genes (1):
- foxp2 (forkhead box P2): implicated via orthology, IEA based on FOXP2 (Hsa)
